# CACNA2D3 IDG ionchannel ARCHS4 coexpression

Organism: Homo sapiens
Source: Enrichr library ARCHS4 IDG Coexp
Set type: genes whose expression correlates most with the named gene across public RNA-seq samples
Resource: http://amp.pharm.mssm.edu/archs4

Genes (299):
ABLIM2, AC079325.6, ADAM23, ADCY1, ADCY5, ADGRB2, ADSS1, AJAP1, AK5, AKAP11, AMPD1, ANK2, ANK3, ANKRD23, ANO3, APBA1, APOBEC2, ARNT2, ART1, ASPNAT, ATP1A2, ATP1A3, ATP2A1, ATP2B2, ATP2B3,
ATP6V1G2, ATRNL1, BIN1, BSN, C10orf71, C1orf162, C4orf50, CA11, CA3, CABP1, CACNA1S, CACNB1, CACNG3, CADM2, CADM3, CALM1, CALM3, CAMK2A, CAMK2B, CAMKV, CAND2, CAP2, CAPN3, CASQ1, CCK,
CD1C, CDH22, CDR1, CEND1, CHD5, CHN1, CHRM1, CIT, CKMT2, CLCN4, CLEC10A, CLEC4A, CNKSR2, CORO6, COX7A1, CPLX1, CPLX2, CPNE6, CST3, CTXN3, DDN, DGKB, DGKI, DHRS7C, DIRAS2,
DLG2, DLG4, DLGAP1, DLGAP2, DNAJC6, DNM1, DNM3, DOCK3, DOK6, DTNA, DUSP26, FAIM2, FAM163B, FBP2, FRMPD4, FXYD1, GABARAPL1, GABBR1, GABRA1, GABRA4, GABRG1, GAS7, GNAL, GNAO1, GNG7,
GOT1, GPD1L, GPR158, GPR183, GPR88, GRIA2, GRIN1, GRIN2A, GRIN2B, GRM5, GUCY1A2, GXYLT1P3, HAPLN4, HHATL, HLA-DPA1, HLA-DPB1, HLA-DRA, HPCA, HPCAL4, HSPA12A, IDS, IQSEC2, IQSEC3, JPH3, JPH4,
KALRN, KCNA1, KCNA2, KCNA4, KCNC2, KCNH1, KCNH3, KCNJ12, KCNJ4, KCNJ9, KCNQ2, KCNQ5, KCNS1, KCNS2, KCNT1, KIAA0513, KIAA1549L, KIF1A, KIF1B, KIF3C, KIF5A, LGI3, LMOD2, LONRF2, LRP1B,
LRRC39, LRRC7, LRTM2, LYNX1, MAP1A, MAPK8IP2, MAPRE3, MAPT, MB, MGAT5B, MTURN, MYADML2, MYBPC1, MYBPC2, MYF6, MYH2, MYLK2, MYO5A, MYOT, MYOZ1, NAPB, NCDN, NCS1, NDRG2, NDRG4,
NEURL1, NGEF, NMNAT2, NPTXR, NRAP, NRGN, NT5C1A, NTRK3, OLFM1, OPCML, OTULINL, PACSIN1, PAK1, PCDHGC5, PCLO, PDE1B, PDE2A, PDE4DIP, PEBP4, PERM1, PEX5L, PGAM2, PGPEP1L, PHF24, PHYHIP,
PI4KA, PINK1, PLCB1, PLPP7, PNMA8B, PPDPFL, PPM1J, PPP2R2C, PPP3CB, PPP3R1, PREPL, PRKAR1B, PRKCB, PRKCZ, PSD, PSD3, PTPN5, PYGM, RAB3A, RAB6B, RAPGEF4, RAPGEF5, RASD2, RASGRF2, RCAN2,
RGS7BP, RGS8, RIMS3, RIMS4, RNASE6, RP11-203M5.6, RP11-240E2.2, RPH3A, RPL3L, RTN2, RUNDC3A, RYR1, SCAMP5, SCN1B, SCN2A, SCN2B, SCN3B, SCN4B, SCN8A, SCRN1, SCT, SERPINI1, SGCA, SHISA4, SLC12A5,
SLC17A7, SLC1A2, SLC24A2, SLC25A4, SLC4A3, SLC6A17, SLC6A7, SLC8A2, SLN, SMCO1, SMIM10L2A, SNAP25, SNCB, SNPH, SPARCL1, SPTBN4, ST8SIA3, STAC3, STXBP1, STXBP5L, SULT4A1, SV2B, SV2C, SYN1, SYN2,
SYNDIG1L, SYNGR1, SYNJ1, SYNPO, SYNPR, SYP, SYT1, TCAP, TEF, TLN2, TMEM130, TMEM38A, TMOD2, TMOD4, TNNI2, TNNT1, TPPP, TRDN, TTBK1, UNC13A, VSNL1, YWHAG, YWHAH, ZNF365
